microRNA set: GO0007059 chromosome segregation
Species: Rattus norvegicus
Database: miEAA, miRWalk GO mature

microRNAs (1):
rno-miR-199a-5p
